microRNA set: Ppp1r14c
Species: Mus musculus
Database: miEAA, miRTarBase mature

microRNAs (6):
mmu-miR-466m-3p mmu-miR-466f-3p mmu-miR-362-3p mmu-miR-329-3p mmu-miR-466i-3p mmu-miR-466o-3p
